# excitatory synapse

Organism: Bos taurus
Source: Gene Ontology annotations
Aspect: cellular component
Evidence codes: IBA biological aspect of ancestor; IEA electronic annotation; ISS sequence or structural similarity

A synapse in which an action potential in the presynaptic cell increases the probability of an action potential occurring in the postsynaptic cell.

Genes annotated directly (5):
- AKAP5 (A-kinase anchoring protein 5): is active in, IBA
- SLC17A6 (solute carrier family 17 member 6): is active in, IBA
- SLC17A7 (solute carrier family 17 member 7): is active in, IBA | located in, IEA
- SRPX2 (sushi repeat containing protein X-linked 2): located in, ISS
- SYNDIG1 (synapse differentiation inducing 1): is active in, IBA | located in, ISS

Genes annotated directly: located in, IEA (6):
NLGN3, NETO1, CYFIP1, SHANK1, DLG4, SYP

Further genes annotated to more specific terms (18):
- ADGRB3 (adhesion G protein-coupled receptor B3)
- C1QL2 (complement C1q like 2)
- CADM3 (cell adhesion molecule 3)
- CALB2 (calbindin 2)
- CBLN1 (cerebellin 1 precursor)
- CNTN6 (contactin 6)
- GRID2 (glutamate ionotropic receptor delta type subunit 2)
- GRN (granulin precursor)
- KCNJ3 (potassium inwardly rectifying channel subfamily J member 3)
- KCNJ9 (potassium inwardly rectifying channel subfamily J member 9)
- PLXNA4 (plexin A4)
- PLXNC1 (plexin C1)
- PPFIA4 (PTPRF interacting protein alpha 4)
- SHISA6 (shisa family member 6)
- SUSD4 (sushi domain containing 4)
- TMEM240 (transmembrane protein 240)
- UNC13C (unc-13 homolog C)
- YWHAH (tyrosine 3-monooxygenase/tryptophan 5-monooxygenase activation protein eta)

Identifier: GO:0060076
Parent terms: is a synapse
Child terms with annotated genes: parallel fiber to Purkinje cell synapse (11); asymmetric, glutamatergic, excitatory synapse (8)
